Transcription factor: HES4 (hes family bHLH transcription factor 4)
Species: Homo sapiens
Database: TransmiR v3, ChIP-seq

Level 1: binding at a predicted promoter (43):
hsa-mir-10396a hsa-mir-103a-2 hsa-mir-12136 hsa-mir-1227 hsa-mir-1289-1 hsa-mir-1296 hsa-mir-1302-10 hsa-mir-1302-3 hsa-mir-153-1 hsa-mir-1538 hsa-mir-2467 hsa-mir-26a-1 hsa-mir-340 hsa-mir-3648-2 hsa-mir-3908 hsa-mir-3912 hsa-mir-3913-1 hsa-mir-3913-2 hsa-mir-3921 hsa-mir-422a hsa-mir-4440 hsa-mir-4441 hsa-mir-4444-1 hsa-mir-4477a hsa-mir-4520-2
hsa-mir-4642 hsa-mir-4660 hsa-mir-4709 hsa-mir-4785 hsa-mir-4793 hsa-mir-486-1 hsa-mir-5696 hsa-mir-5704 hsa-mir-6073 hsa-mir-626 hsa-mir-6724-3 hsa-mir-6728 hsa-mir-6752 hsa-mir-6789 hsa-mir-6835 hsa-mir-6859-2 hsa-mir-7-3 hsa-mir-7161

Level 2: binding at a promoter supported by high-throughput data (69):
- hsa-mir-640
- hsa-mir-3651
- hsa-mir-943
- hsa-mir-3179-4
- hsa-mir-4498
- hsa-mir-7111
- hsa-mir-3614
- hsa-mir-499a
- hsa-mir-591
- hsa-mir-4755
- hsa-mir-2909
- hsa-mir-4461
- hsa-mir-4676
- hsa-mir-1292
- hsa-mir-4771-2
- hsa-mir-578
- hsa-mir-762
- hsa-mir-4804
- hsa-mir-4448
- hsa-mir-1278
- hsa-mir-1539
- hsa-mir-4504
- hsa-mir-4422
- hsa-mir-4779
- hsa-mir-4263
- hsa-mir-3662
- hsa-mir-2277
- hsa-mir-636
- hsa-mir-5089
- hsa-mir-6862-1
- hsa-mir-3179-1
- hsa-mir-5001
- hsa-mir-4485
- hsa-mir-877
- hsa-mir-4470
- hsa-mir-4774
- hsa-mir-586
- hsa-mir-4639
- hsa-mir-6862-2
- hsa-mir-5009
- hsa-mir-4738
- hsa-mir-4786
- hsa-mir-6859-3
- hsa-mir-1825
- hsa-mir-3942
- hsa-mir-4707
- hsa-mir-5000
- hsa-mir-3150a
- hsa-mir-6866
- hsa-mir-4438
- hsa-mir-3680-1
- hsa-mir-544b
- hsa-mir-4503
- hsa-mir-6514
- hsa-mir-3115
- hsa-mir-491
- hsa-mir-4782
- hsa-mir-3146
- hsa-mir-647
- hsa-mir-624
- hsa-mir-1253
- hsa-mir-6512
- hsa-mir-1914
- hsa-mir-562
- hsa-mir-579
- hsa-mir-6070
- hsa-mir-5094
- hsa-mir-3121
- hsa-mir-4644
